# ESCRT complex disassembly

Organism: Homo sapiens
Source: Gene Ontology annotations
Aspect: biological process
Evidence codes: NAS non-traceable author statement

The disaggregation of an ESCRT complex into its constituent components.

Genes annotated directly (1):
- VPS4A (vacuolar protein sorting 4 homolog A): involved in, NAS PMID:21118109

Further genes annotated to more specific terms (9):
CHMP1A CHMP1B CHMP2A CHMP2B CHMP5 CHMP7 IST1 VPS4B VTA1

Identifier: GO:1904896
Synonyms: endosomal sorting complex required for transport disassembly
Parent terms: is a protein-containing complex disassembly
Child terms with annotated genes: ESCRT III complex disassembly (10)
